TG(18:0/20:4(8Z,11Z,14Z,17Z)/22:5(4Z,7Z,10Z,13Z,16Z))
Homo sapiens, Harmonizome dataset HMDB Metabolites of Enzymes

Link: http://www.hmdb.ca/metabolites/HMDB45362
Set type: metabolite
Association: protein-metabolite associations by manual literature curation
Measurement: association by literature curation

Genes (34):
APOA1, APOA4, APOA5, APOB, APOC3, APOE, CD36, CEL, CES1, CETP, CPT1A, CPT1B, CPT2, DGAT1, DGAT2, LIPA, LIPC, LIPE, LIPF, LIPG, LPL, MGLL, MOGAT1, MOGAT2, MOGAT3,
MTTP, P4HB, PLB1, PNLIP, PNLIPRP1, PNLIPRP2, PNPLA3, PNPLA4, SLC27A1
